Compounds and their targets, DGIdb
Organism: Homo sapiens

MMV396678: EHMT2 (DTC); IDH1 (DTC)
TCMDC-125140: EHMT2 (DTC); IDH1 (DTC); KCNH2 (DTC)
CIS-(Z)-FLUPENTHIXOL DIHYDROCHLORIDE: EHMT2 (DTC); IDH1 (DTC); RAD52 (DTC)
SC-514: EHMT2 (DTC); IKBKB (DTC)
CGS-12066A MALEATE: EHMT2 (DTC); KCNH2 (DTC)
S(+)-RACLOPRIDE L-TARTRATE: EHMT2 (DTC); KCNH2 (DTC)
GNF-PF-2374: EHMT2 (DTC); KDM4A (DTC)
GLUTAMIC ACID HYDROCHLORIDE: EHMT2 (DTC); KDM4A (DTC)
SALSOLINOL HYDROBROMIDE: EHMT2 (DTC); KDM4A (DTC)
SJ000069305: EHMT2 (DTC); KDM4A (DTC)
S-NITROSOGLUTATHIONE: EHMT2 (DTC); KDM4A (DTC); BAZ2B (DTC)
GNF-PF-3125: EHMT2 (DTC); KDM4A (DTC); BAZ2B (DTC)
L-750,667: EHMT2 (DTC); KDM4A (DTC); BAZ2B (DTC)
GUAIAZULENE: EHMT2 (DTC); KDM4A (DTC); CBX1 (DTC)
SKF-75670 HYDROBROMIDE: EHMT2 (DTC); KDM4E (DTC); DRD3 (DTC)
SALICYLHYDROXAMIC ACID: EHMT2 (DTC); KDM4E (DTC); HIF1A (DTC)
ERGOCRISTINE: EHMT2 (DTC); MAPT (DTC)
PROPYLENE GLYCOL MONOSTEARATE: EHMT2 (DTC); MAPT (DTC)
GALLAMINE: EHMT2 (DTC); MPHOSPH8 (DTC); KAT2A (DTC)
DEBRISOQUIN SULFATE: EHMT2 (DTC); NFE2L2 (DTC)
SJ000002502: EHMT2 (DTC); NFE2L2 (DTC)
PHENAZINE: EHMT2 (DTC); NFE2L2 (DTC)
BRONOPOL: EHMT2 (DTC); NFE2L2 (DTC); VDR (DTC)
CHELIDAMIC ACID: EHMT2 (DTC); NFKB1 (DTC)
CID 2093195: EHMT2 (DTC); NPC1 (DTC); TP53 (DTC)
SJ000027778: EHMT2 (DTC); PABPC1 (DTC); BAZ2B (DTC)
RAZOXANE: EHMT2 (DTC); PLAU (NCI)
TRITIOZINE: EHMT2 (DTC); PLK1 (DTC)
NSC-405662: EHMT2 (DTC); PLK1 (DTC)
N-BENZOYLANTHRANILIC ACID: EHMT2 (DTC); POLB (DTC)
CROCIN: EHMT2 (DTC); POLK (DTC)
CGP53353: EHMT2 (DTC); PRKCB (inhibitor; GuideToPharmacology); MAPT (DTC)
APAZONE: EHMT2 (DTC); PTGS2 (inhibitor; ChEMBL); PTGS1 (inhibitor; ChEMBL)
IBUFENAC: EHMT2 (DTC); PTGS2 (inhibitor; ChEMBL); PTGS1 (inhibitor; ChEMBL)
SJ000180366: EHMT2 (DTC); RAD52 (DTC)
TCMDC-123516: EHMT2 (DTC); RAD52 (DTC); RAD54L (DTC)
GNF-PF-4102: EHMT2 (DTC); RAD54L (DTC); RAD52 (DTC)
SJ000114950: EHMT2 (DTC); RAD54L (DTC); RAD52 (DTC)
GNF-PF-574: EHMT2 (DTC); RXFP1 (DTC)
CHAETOCIN: EHMT2 (DTC); SUV39H1 (inhibitor; GuideToPharmacology)
